# primary miRNA processing

Organism: Canis lupus familiaris
Source: Gene Ontology annotations
Aspect: biological process
Evidence codes: IBA biological aspect of ancestor; IEA electronic annotation

A process involved in the conversion of a primary microRNA transcript into a pre-microRNA molecule.

Genes annotated directly (4):
- SRRT (serrate, RNA effector molecule): involved in, IBA; IEA
- DGCR8 (DGCR8 microprocessor complex subunit): involved in, IEA; IBA
- PUS10 (pseudouridine synthase 10): involved in, IBA; IEA
- DROSHA (drosha ribonuclease III): involved in, IBA; IEA

Genes annotated directly: involved in, IEA (4):
- DDX5 (DEAD-box helicase 5)
- HNRNPA2B1 (heterogeneous nuclear ribonucleoprotein A2/B1)
- METTL3 (methyltransferase 3, N6-adenosine-methyltransferase complex catalytic subunit)
- SRSF3 (serine and arginine rich splicing factor 3)

Identifier: GO:0031053
Synonyms: pri-miRNA processing; primary microRNA processing; primary miRNA modification
Parent terms: is a miRNA processing
